Disease: Leber congenital amaurosis 5
Species: Xenopus laevis
Database: Alliance of Genome Resources disease annotations
Description: A Leber congenital amaurosis that is characterized by severe visual dysfunction, nystagmus, the oculodigital sign, and a normal fundus with onset in infancy and has material basis in mutation in the LCA5 gene on chromosome 6q14.1.
Identifier: DOID:0110215
Synonyms: LCA5; LCA5-related condition; LCA5-related disorders; LCA5-related retinopathy; Leber congenital amaurosis, type 5
Parent terms: is a autosomal recessive disease; is a Leber congenital amaurosis
Evidence codes: IEA electronic annotation

Associated genes (1):
- lca5.L (LCA5, lebercilin L homeolog): implicated via orthology, IEA based on LCA5 (Hsa)
